Organism: Xenopus tropicalis
Source: Alliance of Genome Resources disease annotations
Evidence codes: IEA electronic annotation

Associated genes (137):
- abcb1 (provisional) (provisional ortholog of ATP binding cassette subfamily B member 1): implicated via orthology, IEA based on STE6 (Sce)
- abcb11 (bile salt export pump): implicated via orthology, IEA based on STE6 (Sce)
- abcb11.2 (ATP binding cassette subfamily B member 11, gene 2): implicated via orthology, IEA based on STE6 (Sce)
- abcb1l.2 (ATP-dependent translocase ABCB1 like gene 2): implicated via orthology, IEA based on STE6 (Sce)
- abcb5 (ATP binding cassette subfamily B member 5): implicated via orthology, IEA based on STE6 (Sce)
- abcc4 (ATP binding cassette subfamily C member 4): implicated via orthology, IEA based on Cftr (Dme)
- adrb1 (adrenoceptor beta 1): marker via orthology, IEA based on ADRB1 (Hsa)
- adrb2 (adrenoceptor beta 2): implicated via orthology, IEA based on ADRB2 (Hsa)
- azgp1 (provisional) (alpha-2-glycoprotein 1, zinc-binding (provisional)): implicated via orthology, IEA based on HFE (Hsa)
- bglap (bone gamma-carboxyglutamate protein): marker via orthology, IEA based on BGLAP (Hsa)
- bpil (bactericidal permeability increasing protein like): marker via orthology, IEA based on LBP (Hsa)
- c5 (complement C5): marker via orthology, IEA based on C5 (Hsa)
- ccl4 (C-C motif chemokine ligand 4): marker via orthology, IEA based on CCL4 (Hsa)
- ccr2 (chemokine (C-C motif) receptor 2): marker via orthology, IEA based on CCR3 (Hsa)
- cd14 (CD14 molecule): marker via orthology, IEA based on CD14 (Hsa) | implicated via orthology, IEA based on CD14 (Hsa)
- cd40lg (CD40 ligand (TNF superfamily, member 5, hyper-IgM syndrome)): marker via orthology, IEA based on CD40LG (Hsa)
- cftr: implicated via orthology, IEA based on CFTR (Hsa); IEA based on CFTR (Hsa), Cftr (Mmu), Cftr (Rno), cftr (Dre) | marker via orthology, IEA based on CFTR (Hsa)
- clca1 (chloride channel accessory 1 gene 1): marker via orthology, IEA based on CLCA1 (Hsa)
- clca1.2 (chloride channel accessory 1 gene 2): marker via orthology, IEA based on CLCA1 (Hsa)
- clca1.3 (chloride channel accessory 1 gene 3): marker via orthology, IEA based on CLCA1 (Hsa)
- clca2 (chloride channel accessory 2): marker via orthology, IEA based on CLCA1 (Hsa)
- clca4 (chloride channel accessory 4 gene 1): marker via orthology, IEA based on CLCA1 (Hsa)
- clcn2 (chloride voltage-gated channel 2): implicated via orthology, IEA based on Clcn2 (Rno)
- csf3r (colony stimulating factor 3 receptor): marker via orthology, IEA based on CSF3R (Hsa)
- ctss (cathepsin S): marker via orthology, IEA based on CTSS (Hsa)
- cxcr3.2 (C-X-C motif chemokine receptor 3 gene 2): marker via orthology, IEA based on CXCR3 (Hsa)
- cyp1a1 (cytochrome P450 family 1 subfamily A member 1): implicated via orthology, IEA based on CYP1A1 (Hsa)
- edem1 (ER degradation enhancing alpha-mannosidase like protein 1): implicated via orthology, IEA based on MNL1 (Sce)
- edn1 (endothelin 1): marker via orthology, IEA based on EDN1 (Hsa)
- epx (eosinophil peroxidase): implicated via orthology, IEA based on MPO (Hsa)
- fas (Fas cell surface death receptor): implicated via orthology, IEA based on FAS (Hsa)
- faslg (Fas ligand): marker via orthology, IEA based on FASLG (Hsa)
- fcgr1 (Fc receptor, IgG, high affinity I): implicated via orthology, IEA based on FCGR2A (Hsa)
- fcrla (high affinity immunoglobulin gamma Fc receptor I): implicated via orthology, IEA based on FCGR2A (Hsa)
- fcrlb (Fc receptor like B): implicated via orthology, IEA based on FCGR2A (Hsa)
- gc (group-specific component (vitamin D binding protein)): marker via orthology, IEA based on GC (Hsa)
- gclc (glutamate-cysteine ligase, catalytic subunit): implicated via orthology, IEA based on GCLC (Hsa)
- gstm1 (glutathione S-transferase mu 1): implicated via orthology, IEA based on GSTM1 (Hsa); IEA based on GSTM1 (Hsa), GSTM3 (Hsa)
- gstt1 (glutathione S-transferase theta 1): implicated via orthology, IEA based on GSTT1 (Hsa)
- hbe1 (hemoglobin subunit epsilon 1): implicated via orthology, IEA based on HBB (Hsa)
- hbe1.2 (hemoglobin subunit epsilon gene 2): implicated via orthology, IEA based on HBB (Hsa)
- hbg2 (hemoglobin subunit gamma 2): implicated via orthology, IEA based on HBB (Hsa)
- hmox1 (heme oxygenase 1): marker via orthology, IEA based on HMOX1 (Hsa)
- hsp70 (heat shock 70kDa protein): implicated via orthology, IEA based on HSPA1A (Hsa)
- hspa1b (heat shock protein family A (Hsp70) member 1B): implicated via orthology, IEA based on HSPA1A (Hsa)
- hspa1l (heat shock protein family A (Hsp70) member 1 like): implicated via orthology, IEA based on HSPA1A (Hsa)
- hspd1 (heat shock protein family D (Hsp60) member 1): marker via orthology, IEA based on HSPD1 (Hsa)
- igf1 (insulin like growth factor 1): marker via orthology, IEA based on IGF1 (Hsa)
- il18 (interleukin 18 gene 1): marker via orthology, IEA based on IL18 (Hsa)
- il18bp (interleukin 18 binding protein): marker via orthology, IEA based on IL18BP (Hsa)
- il1b (interleukin 1 beta): implicated via orthology, IEA based on IL1B (Hsa) | marker via orthology, IEA based on IL1B (Hsa)
- il6 (interleukin 6): marker via orthology, IEA based on IL6 (Hsa)
- il9 (interleukin 9): marker via orthology, IEA based on IL9 (Hsa)
- ins (insulin): marker via orthology, IEA based on INS (Hsa)
- lep (leptin): marker via orthology, IEA based on LEP (Hsa)
- LOC100485197 (mucin-2): marker via orthology, IEA based on MUC2 (Hsa)
- LOC100485356 (mucin-2): marker via orthology, IEA based on MUC2 (Hsa)
- LOC100485405 (mucin-2): marker via orthology, IEA based on MUC2 (Hsa)
- LOC100485969 (ATP-binding cassette sub-family B member 5): implicated via orthology, IEA based on STE6 (Sce)
- LOC100488536 (hepatitis A virus cellular receptor 1 homolog): marker via orthology, IEA based on HAVCR2 (Hsa)
- LOC100490280 (mucin-2): marker via orthology, IEA based on MUC2 (Hsa)
- LOC100490728 (major histocompatibility complex class I-related gene protein-like): implicated via orthology, IEA based on HFE (Hsa)
- LOC100492329 (mucin-2): marker via orthology, IEA based on MUC2 (Hsa)
- LOC100494132 (Fc receptor-like protein 6): implicated via orthology, IEA based on FCGR2A (Hsa)
- LOC100494460 (Fc receptor-like protein 2): implicated via orthology, IEA based on FCGR2A (Hsa)
- LOC100494747 (mucin-2): marker via orthology, IEA based on MUC2 (Hsa)
- LOC100495470 (mucin-5AC): marker via orthology, IEA based on MUC5B (Hsa)
- LOC100496055 (pulmonary surfactant-associated protein D): marker via orthology, IEA based on SFTPD (Hsa)
- LOC100496716 (interleukin-18): marker via orthology, IEA based on IL18 (Hsa)
- LOC100497756 (mucin-2): marker via orthology, IEA based on MUC2 (Hsa)
- LOC100498223 (mucin-2): marker via orthology, IEA based on MUC2 (Hsa)
- LOC100498375 (mucin-2): marker via orthology, IEA based on MUC2 (Hsa)
- LOC101732468 (hepatitis A virus cellular receptor 1 homolog): marker via orthology, IEA based on HAVCR2 (Hsa)
- LOC101735171 (hemoglobin subunit beta-2): implicated via orthology, IEA based on HBB (Hsa)
- LOC105946710 (C-C motif chemokine 4 homolog): marker via orthology, IEA based on CCL4 (Hsa)
- LOC105946938 (interleukin-1 beta-like): marker via orthology, IEA based on IL1B (Hsa) | implicated via orthology, IEA based on IL1B (Hsa)
- LOC108647333 (mucin-2-like): marker via orthology, IEA based on MUC5AC (Hsa)
- LOC116406858 (high affinity immunoglobulin gamma Fc receptor I-like): implicated via orthology, IEA based on FCGR2A (Hsa)
- LOC116406860 (Fc receptor-like protein 3): implicated via orthology, IEA based on FCGR2A (Hsa)
- lta (lymphotoxin alpha): implicated via orthology, IEA based on LTA (Hsa)
- mbl2 (mannose binding lectin 2): implicated via orthology, IEA based on MBL2 (Hsa)
- mhc1-uaa (major histocompatibility complex, class I, UA alpha chain): marker via orthology, IEA based on HLA-G (Hsa) | implicated via orthology, IEA based on HFE (Hsa)
- mhc1-uba1.2 (major histocompatibility complex, class 1, UB alpha chain, subfamily 1, member 2): implicated via orthology, IEA based on HFE (Hsa)
- mhc1-uba12 (major histocompatibility complex, class 1, UB alpha chain, subfamily 12): implicated via orthology, IEA based on HFE (Hsa)
- mhc1-uba13 (major histocompatibility complex, class 1, UB alpha chain, subfamily 13, member 1): implicated via orthology, IEA based on HFE (Hsa)
- mhc1-uba13.2 (major histocompatibility complex, class 1, UB alpha chain, subfamily 13, member 2): implicated via orthology, IEA based on HFE (Hsa)
- mhc1-uba13.3 (major histocompatibility complex, class 1, UB alpha chain, subfamily 13, member 3): implicated via orthology, IEA based on HFE (Hsa)
- mhc1-uba13.4 (major histocompatibility complex, class 1, UB alpha chain, subfamily 13, member 4): implicated via orthology, IEA based on HFE (Hsa)
- mhc1-uba14 (major histocompatibility complex, class 1, UB alpha chain, subfamily 14): implicated via orthology, IEA based on HFE (Hsa)
- mhc1-uba15 (major histocompatibility complex, class 1, UB alpha chain, subfamily 15): implicated via orthology, IEA based on HFE (Hsa)
- mhc1-uba16 (major histocompatibility complex, class 1, UB alpha chain, subfamily 16, member 1): implicated via orthology, IEA based on HFE (Hsa)
- mhc1-uba16.2 (major histocompatibility complex, class 1, UB alpha chain, subfamily 16 member 2): implicated via orthology, IEA based on HFE (Hsa)
- mhc1-uba16.3 (major histocompatibility complex, class 1, UB alpha chain, subfamily 16, member 3): implicated via orthology, IEA based on HFE (Hsa)
- mhc1-uba2.2 (major histocompatibility complex, class 1, UB alpha chain, subfamily 2, member 2): implicated via orthology, IEA based on HFE (Hsa)
- mhc1-uba4 (major histocompatibility complex, class 1, UB alpha chain, subfamily 4): implicated via orthology, IEA based on HFE (Hsa)
- mhc1-uba5 (major histocompatibility complex, class 1, UB alpha chain, subfamily 5): implicated via orthology, IEA based on HFE (Hsa)
- mhc1-uba6 (major histocompatibility complex, class 1, UB alpha chain, subfamily 6, member 1): implicated via orthology, IEA based on HFE (Hsa)
- mhc1-uba7.2 (major histocompatibility complex, class 1, UB alpha chain, subfamily 7, member 2): implicated via orthology, IEA based on HFE (Hsa)
- mhc1-uba7.3 (major histocompatibility complex, class 1, UB alpha chain, subfamily 7, member 3): implicated via orthology, IEA based on HFE (Hsa)
- mhc1-uba7.4 (major histocompatibility complex, class 1, UB alpha chain, subfamily 7, member 4): implicated via orthology, IEA based on HFE (Hsa)
- mhc1-uba7.5 (major histocompatibility complex, class 1, UB alpha chain, subfamily 7, member 5): implicated via orthology, IEA based on HFE (Hsa)
- mhc1-uba7.6 (major histocompatibility complex, class 1, UB alpha chain, subfamily 7, member 6): implicated via orthology, IEA based on HFE (Hsa)
- mhc1-uca (major histocompatibility complex, class 1, UC alpha chain): marker via orthology, IEA based on HLA-G (Hsa) | implicated via orthology, IEA based on HFE (Hsa)
- mhc1-uda (major histocompatibility complex, class 1, UD alpha chain): implicated via orthology, IEA based on HFE (Hsa)
- mif (macrophage migration inhibitory factor): implicated via orthology, IEA based on MIF (Hsa)
- mmp9.2 (matrix metallopeptidase 9 gene 2): marker via orthology, IEA based on MMP9 (Hsa)
- mpo (myeloperoxidase): implicated via orthology, IEA based on MPO (Hsa)
- mr1l (major histocompatibility complex, class I-related like): implicated via orthology, IEA based on HFE (Hsa)
- muc1 (mucin 1, cell surface associated): marker via orthology, IEA based on MUC1 (Hsa)
- muc2 (mucin 2, oligomeric mucus/gel-forming): marker via orthology, IEA based on MUC2 (Hsa)
- muc5ac (mucin 5AC, oligomeric mucus/gel-forming): marker via orthology, IEA based on MUC5AC (Hsa)
- nos1 (nitric oxide synthase 1): implicated via orthology, IEA based on NOS1 (Hsa)
- nos2 (nitric oxide synthase 2): marker via orthology, IEA based on NOS2 (Hsa)
- nos3 (nitric oxide synthase 3): implicated via orthology, IEA based on NOS3 (Hsa)
- ppara (peroxisome proliferator activated receptor alpha): marker via orthology, IEA based on PPARA (Hsa)
- prss1 (serine protease 1): marker via orthology, IEA based on Prss2 (Rno)
- ptgs2 (prostaglandin-endoperoxide synthase 2): implicated via orthology, IEA based on PTGS2 (Hsa)
- ptx3 (pentraxin 3): implicated via orthology, IEA based on PTX3 (Hsa)
- scnn1a (sodium channel, non voltage gated 1 alpha subunit): implicated via orthology, IEA based on SCNN1A (Hsa)
- scnn1b (sodium channel, non voltage gated 1 beta subunit): implicated via orthology, IEA based on Scnn1b (Mmu)
- serpina3 (serpin peptidase inhibitor, clade A (alpha-1 antiproteinase, antitrypsin), member 3): implicated via orthology, IEA based on SERPINA3 (Hsa)
- sftpa (surfactant, pulmonary-associated protein A): marker via orthology, IEA based on SFTPA1 (Hsa)
- sftpb (surfactant, pulmonary-associated protein B): marker via orthology, IEA based on SFTPB (Hsa)
- sftpc (surfactant, pulmonary-associated protein C): marker via orthology, IEA based on SFTPC (Hsa)
- slc26a9 (solute carrier family 26 (anion exchanger), member 9): implicated via orthology, IEA based on SLC26A9 (Hsa)
- slc6a14 (solute carrier family 6 member 14, gene 1): implicated via orthology, IEA based on SLC6A14 (Hsa)
- slc6a14.2 (solute carrier family 6 member 14, gene 2): implicated via orthology, IEA based on SLC6A14 (Hsa)
- slc9a3 (solute carrier family 9 member A3): implicated via orthology, IEA based on SLC9A3 (Hsa)
- tgfb1 (transforming growth factor beta 1): marker via orthology, IEA based on TGFB1 (Hsa)
- timp1 (TIMP metallopeptidase inhibitor 1): marker via orthology, IEA based on TIMP1 (Hsa)
- tlr9 (toll like receptor 9): implicated via orthology, IEA based on TLR9 (Hsa)
- tnf (tumor necrosis factor): marker via orthology, IEA based on TNF (Hsa) | implicated via orthology, IEA based on TNF (Hsa)
- tnfrsf1a (TNF receptor superfamily member 1A): implicated via orthology, IEA based on TNFRSF1A (Hsa)
- try10 (trypsin 10): marker via orthology, IEA based on Prss2 (Rno)
- XB5745823 (uncharacterized XB5745823): implicated via orthology, IEA based on HBB (Hsa)
- XB5952892 (uncharacterized XB5952892): marker via orthology, IEA based on SFTPD (Hsa)
- XB5960289 (provisional ortholog of Fc receptor like 4): implicated via orthology, IEA based on FCGR2A (Hsa)

Disease: cystic fibrosis
A syndrome that is characterized by the buildup of thick, sticky mucus that can damage many organs.
Identifier: DOID:1485
Synonyms: CF; CFM1; cystic fibrosis of pancreas; fibrocystic disease of pancreas; mucoviscidosis; pancreas fibrocystic disease
Parent terms: is a autosomal recessive disease; is a syndrome; is a pancreas disease; is a intestinal obstruction; is a lung disease; is a Infant, Newborn, Diseases
